Drosophila elegans: curated Gene Ontology annotations
Source: UniProt-GOA
Evidence codes: ISS sequence or structural similarity

alpha-amylase activity (molecular function, GO:0004556)
- Amyrel (Alpha-amylase-related protein): enables, ISS
